# ectopic vulva in male

Organism: Caenorhabditis elegans
Source: WormBase phenotype annotations

Formation in the male of the egg-laying organ of female and hermaphrodite nematodes. In nematodes, the vulva is formed from ventral epidermal cells during larval stages to give rise to a fully formed vulva in the adult.

Genes whose perturbation gives this phenotype (1):
- cyd-1 (G1/S-specific cyclin-D): (allele) WBPaper00026839

Identifier: WBPhenotype:0002457
Synonyms: vulva in male
Parent terms: is a ectopic vulva
